increased minichromosome loss during vegetative growth
Schizosaccharomyces pombe, PomBase single-locus phenotype annotations

A cell phenotype in which minichromosomes are lost at a higher frequency than normal during the vegetative growth phase of the life cycle. Minichromosome loss occurs when one or both daughter cells do not inherit copies of a minichromosome from the mother cell, and may result from failure of minichromosome replication or segregation.

Identifier: FYPO:0001840
Parent terms: is a vegetative cell phenotype; is a increased minichromosome loss
Child terms with annotated genes: increased minichromosome loss upon segregation during vegetative growth (28); increased linear minichromosome loss during vegetative growth (29); increased circular minichromosome loss during vegetative growth (2)

Genes whose perturbation gives this phenotype (77):
- abo1 (ATPase histone chaperone Abo1): abo1delta (deletion, Other) PMID:26582768
- alp5 (chromatin-remodeling complex subunit Arp4): alp5-1134 (amino_acid_mutation, Not assayed or wild type, microscopy) PMID:15483052
- arp8 (Ino80 complex subunit Arp8): arp8delta (deletion, reporter gene assay) PMID:28904333
- ase1 (antiparallel microtubule cross-linking factor Ase1): ase1delta (deletion, Plasmid maintenance assay) PMID:15647375
- bub1 (protein kinase Bub1): bub1delta (deletion, Other) PMID:22281223; bub1delta (deletion, cell growth assay) PMID:22521786
- cbh1 (CENP-B protein 1): cbh1delta (deletion, cell growth assay) PMID:10733588
- cbp1 (ARS-binding protein Cbp1): cbp1delta (deletion, cell growth assay) PMID:9024682; cbp1::ura4 (disruption, Not assayed or wild type, cell growth assay) PMID:10733588; cbp1+ (wild_type, Overexpression, cell growth assay) PMID:9024682
- cdc1 (DNA-directed DNA polymerase delta subunit Cdc1): cdc1-P13 (amino_acid_mutation, Not assayed or wild type, Plasmid maintenance assay) PMID:8887553
- chk1 (protein kinase Chk1): chk1delta (deletion, Other) PMID:8834792; chk1-r27d (unknown, Not assayed or wild type, Other) PMID:8846774
- chp1 (heterochromatin (HP1) family chromodomain protein Chp1): chp1delta (deletion, cell growth assay) PMID:9722643
- cid12 (poly(A) polymerase Cid12): cid12delta (deletion, reporter gene assay) PMID:16738311
- cid14 (TRAMP complex poly(A) polymerase subunit Cid14): cid14delta (deletion, microscopy) PMID:16478992
- clp1 (Cdc14 family protein phosphatase Clp1): clp1delta (deletion, Plasmid maintenance assay) PMID:15525536; clp1-C286S (amino_acid_mutation, Not assayed or wild type, Plasmid maintenance assay) PMID:15525536
- clr4 (histone lysine H3-K9 methyltransferase (Suv39) Clr4): clr4-S5 (unknown, Not assayed or wild type, Other) PMID:8937982; clr4delta (deletion, reporter gene assay) PMID:30652128
- clr6 (class 1 histone deacetylase Clr6): clr6-1 (amino_acid_mutation, Not assayed or wild type, cell growth assay) PMID:29844133
- csi2 (protein Csi2): csi2delta (deletion, microscopy) PMID:25253718
- dad2 (DASH complex subunit Dad2): dad2delta (deletion, Plasmid maintenance assay) PMID:17352737
- dcr1 (dicer): dcr1delta (deletion, reporter gene assay) PMID:28231281
- dis1 (TOG/XMAP215 microtubule plus end tracking polymerase Dis1): dis1-288 (unknown, Not assayed or wild type, microscopy) PMID:3409871
- dis2 (type 1 serine/threonine-protein phosphatase catalytic subunit Dis2): dis2delta (deletion, Other) PMID:21965289; dis2-11 (amino_acid_mutation, Not assayed or wild type, microscopy) PMID:3409871
- dis3 (3'-5' exoribonuclease subunit Dis3): dis3-54 (amino_acid_mutation, Not assayed or wild type, microscopy) PMID:3409871
- drp1 (RINT1 family protein): drp1-654 (amino_acid_mutation, Not assayed or wild type, Other) PMID:25269894
- elf1 (AAA family ATPase Elf1): elf1delta (deletion, cell growth assay) PMID:29844133
- hht1 (histone H3 h3.1): hht1+ (wild_type, Overexpression, Plasmid maintenance assay) PMID:24710126
- hip3 (histone chaperone Hip3): hip3delta (deletion, Other) PMID:16428807
- hrp1 (CENP-A chaperone, CHD family Hrp1): hrp1delta (deletion, Other) PMID:10756203; hrp1+ (wild_type, Overexpression, Other) PMID:10756203
- iec1 (Ino80 complex subunit Iec1): iec1delta (deletion, reporter gene assay) PMID:28904333
- ies6 (Ino80 complex subunit Les6): ies6delta (deletion, reporter gene assay) PMID:28904333
- int6 (translation initiation factor): int6delta (deletion, Other) PMID:11121040
- klp5 (kinesin-8 family plus-end directed microtubule motor Klp5): klp5delta (deletion, cell growth assay) PMID:11967147
- klp6 (kinesin-8 family plus-end directed microtubule motor Klp6): klp6delta (deletion, cell growth assay) PMID:11967147
- mal2 (kinetochore protein mal2): mal2-1 (amino_acid_mutation, Not assayed or wild type, cell growth assay) PMID:8887647
- mal3 (microtubule-binding protein Mal3): mal3-1 (unknown, Not assayed or wild type, reporter gene assay) PMID:15371542
- mcl1 (DNA polymerase alpha accessory factor Mcl1): mcl1-1 (partial_amino_acid_deletion, Not assayed or wild type, cell growth assay) PMID:12455694
- mcm4 (MCM DNA helicase complex subunit Mcm4): cdc21-M68 (unknown, Not assayed or wild type, reporter gene assay) PMID:32341083; mcm4-tstd (fusion_or_chimera, Not assayed or wild type, reporter gene assay) PMID:32341083
- mlo3 (RNA-binding protein Mlo3): mlo3delta (deletion, reporter gene assay) PMID:30652128
- mph1 (dual-specificity protein kinase Mph1): mph1delta (deletion, Other) PMID:22281223; mph1delta (deletion, cell growth assay) PMID:22521786; mph1-kd (amino_acid_mutation, Not assayed or wild type, Other) PMID:22281223; 1 more
- mre11 (Mre11 nuclease): mre11delta (deletion, reporter gene assay) PMID:17724078; mre11delta (deletion, reporter gene assay) PMID:19798055
- mus81 (Holliday junction resolvase subunit Mus81): mus81delta (deletion, reporter gene assay) PMID:32341083; mus81delta (deletion, reporter gene assay) PMID:17724078
- nbs1 (Mre11 complex BRCT domain subunit Nbs1): nbs1delta (deletion, reporter gene assay) PMID:17724078; nbs1delta (deletion, reporter gene assay) PMID:19798055
- ned1 (lipin, phosphatidate phosphatase Ned1): ned1-1 (amino_acid_mutation, Not assayed or wild type, Plasmid maintenance assay) PMID:12376568; ned1-G80R (amino_acid_mutation, Not assayed or wild type, Plasmid maintenance assay) PMID:12376568
- nsk1 (Clp1-interacting, microtubule plus-end binding Nsk1): nsk1-18A (amino_acid_mutation, Not assayed or wild type, Other) PMID:22065639; nsk1delta (deletion, Other) PMID:21965289
- orc2 (origin recognition complex subunit Orc2): orp2-2 (unknown, Not assayed or wild type, microscopy) PMID:10655214
- pht1 (histone H2A.Z-like protein Pht1): pht1delta (deletion, Plasmid maintenance assay) PMID:7808414
- pli1 (SUMO E3 ligase Pli1): pli1delta (deletion, reporter gene assay) PMID:15359282; pli1-C321S (amino_acid_mutation, Not assayed or wild type, reporter gene assay) PMID:15359282
- ppc1 (phosphopantothenate-cysteine ligase): ppc1-537 (amino_acid_mutation, Not assayed or wild type, cell growth assay) PMID:23091701
- psc3 (mitotic cohesin complex non-SMC subunit Psc3): psc3-1T (unknown, Not assayed or wild type, microscopy) PMID:11780129
- psm3 (cohesin subunit Psm3): psm3-K105R,K106R (amino_acid_mutation, Not assayed or wild type, Other) PMID:21300781; psm3-K106R (amino_acid_mutation, Not assayed or wild type, Other) PMID:21300781
- rad1 (checkpoint clamp complex protein Rad1): rad1delta (deletion, Other) PMID:9487130
- rad16 (DNA repair endonuclease XPF): rad16delta (deletion, reporter gene assay) PMID:19798055
- rad17 (RFC-like checkpoint protein Rad17): rad17delta (deletion, Other) PMID:8846774; rad17delta (deletion, Other) PMID:8834792
- rad2 (FEN-1 endonuclease Rad2): rad2::ura4+ (disruption, Null, Other) PMID:8937982
- rad26 (ATR checkpoint kinase regulatory subunit Rad26): rad26delta (deletion, Other) PMID:8846774
- rad3 (ATR checkpoint kinase Rad3): rad3-D2249E (amino_acid_mutation, Not assayed or wild type, Plasmid maintenance assay) PMID:18923422; rad3delta (deletion, Plasmid maintenance assay) PMID:18923422; rad3-N2235K (amino_acid_mutation, Not assayed or wild type, Plasmid maintenance assay) PMID:18923422; 1 more
- rad31 (E1 ubiquitin-activating protein Rad31): rad31delta (deletion, Other) PMID:9092625
- rad50 (DNA repair protein Rad50): rad50delta (deletion, reporter gene assay) PMID:17724078
- rad51 (RecA family recombinase RAD51): loh4-1 (other, Not assayed or wild type, reporter gene assay) PMID:19798055; rad51delta (deletion, reporter gene assay) PMID:17724078; rad51delta (deletion, reporter gene assay) PMID:19798055; 1 more
- rad52 (DNA recombination mediator Rad52 (previously Rad22)): rad52delta (deletion, reporter gene assay) PMID:17724078; rad52delta (deletion, reporter gene assay) PMID:19798055
- rad54 (DNA repair protein): rad54delta (deletion, reporter gene assay) PMID:17724078; rad54delta (deletion, Other) PMID:8834792
- rad55 (DNA recombination mediator, RecA family ATPase Rad55/Rhp55): rad55delta (deletion, reporter gene assay) PMID:17724078; rad55delta (deletion, reporter gene assay) PMID:19798055
- rad57 (DNA recombination mediator, RecA family ATPase Rad57/Rhp57): rad57delta (deletion, reporter gene assay) PMID:19798055
- raf1 (CLRC ubiquitin ligase complex WD repeat subunit Raf1/Dos1): raf1delta (deletion, microscopy) PMID:16157682
- raf2 (CLRC ubiquitin ligase complex subunit Raf2): raf2delta (deletion, microscopy) PMID:16157682
- rap1 (telomere-binding protein Rap1): rap1-5A (amino_acid_mutation, Not assayed or wild type, Other) PMID:22959349
- rec8 (meiotic cohesin complex kleisin subunit Rec8): rec8-Met-Cter (partial_amino_acid_deletion, Not assayed or wild type, cell growth assay) PMID:23348717
- rhp6 (ubiquitin-conjugating enzyme E2 2): rhp6+ (wild_type, Overexpression, reporter gene assay) PMID:12417737
- rik1 (CLRC ubiquitin ligase complex WD repeat protein Rik1): rik1::LEU2 (disruption, Null, Other) PMID:8937982
- rna14 (cleavage and polyadenylation specificity factor complex subunit Rna14): rna14-11 (amino_acid_mutation, Not assayed or wild type, microscopy) PMID:26581324
- rpb1 (DNA-directed RNA polymerase II subunit Rpb1): rpb1-CTD-S7A(r5-r29) (amino_acid_mutation, Not assayed or wild type, reporter gene assay) PMID:30652128
- rpt3 (proteasome regulatory subunit Rpt3): rpt3-1 (partial_amino_acid_deletion, Not assayed or wild type, Plasmid maintenance assay) PMID:24710126
- rqh1 (RecQ type DNA helicase Rqh1): rqh1delta (deletion, cell growth assay) PMID:9184215; rqh1delta (deletion, reporter gene assay) PMID:19798055
- scm3 (CENP-A histone chaperone Scm3): scm3-4A (amino_acid_mutation, Ectopic, reporter gene assay) PMID:38084929
- spc7 (outer kinetochore KNL network protein, KNL-1 family member, blinkin, Spc7): spc7-9MA (amino_acid_mutation, Not assayed or wild type, cell growth assay) PMID:22521786; spc7-9TA (amino_acid_mutation, Not assayed or wild type, cell growth assay) PMID:22521786; spc7-9MA,9TA (amino_acid_mutation, Not assayed or wild type, cell growth assay) PMID:22521786
- swi6 (heterochromatin (HP1) family chromodomain protein Swi6): swi6::his1 (disruption, Not assayed or wild type, Other) PMID:8937982; swi6delta (deletion, cell growth assay) PMID:31000521; swi6delta (deletion, microscopy) PMID:11780129
- tfs1 (transcription elongation factor Tfs1): tfs1delta (deletion, reporter gene assay) PMID:30652128
- ubc15 (ubiquitin-conjugating enzyme Ubc15): ubc15+ (wild_type, Overexpression, reporter gene assay) PMID:12417737
- ubr11 (ubiquitin-protein ligase E3 Ubr11): ubr11delta (deletion, cell growth assay) PMID:23348717

Further genes annotated to more specific terms (48):
- pku70 (Ku domain protein Pku70)
- ctf1 (cleavage and polyadenylation specificity factor complex subunit Ctf1)
- msd1 (microtubule-anchoring factor Msd1)
- cut9 (anaphase-promoting complex TPR lobe subcomplex subunit Cut9/Apc6)
- lem2 (LEM domain nuclear inner membrane protein Heh1/Lem2)
- pmt3 (small ubiquitin-like modifier pmt3)
- cut4 (anaphase-promoting complex platform subcomplex scaffold subunit Apc1)
- sfh1 (RSC complex subunit Sfh1)
- rpc19 (DNA-directed RNA polymerase I and III subunit Rpc19)
- ago1 (argonaute)
- pkl1 (kinesin-14 family minus-end directed microtubule motor Pkl1)
- fft3 (protein Fft3)
- hst4 (histone deacetylase, Sirtuin family, NAD-dependent Hst4)
- dlc1 (dynein light chain Dlc1)
- pds5 (sister chromatid cohesion factor Pds5)
- edc1 (protein Edc1)
- act1 (actin)
- ams2 (GATA-type transcription factor Ams2)
- SPOM_SPAC9G1.08C (phospholipase)
- alp1 (tubulin-specific chaperone cofactor D Alp1)
- nuf2 (protein Nuf2)
- dhc1 (dynein heavy chain, minus-end directed microtubule motor Dhc1)
- pob3 (histone H2A-H2B chaperone, FACT complex subunit Pob3)
- ccq1 (shelterin complex HEAT repeat subunit Ccq1)
- cdc27 (DNA polymerase delta subunit Cdc27)
- srr1 (SRR1 family protein, DNA-repair associated protein, Srr1, conflicting annotations across species)
- pof6 (exocyst complex subunit Exo5-like, F-box protein Pof6)
- hht2 (histone H3 h3.2)
- dcn1 (neddylation protein Dcn1)
- nda3 (beta-1 tubulin)
- mlo2 (ubiquitin protein ligase E3 component mlo2)
- hht3 (histone H3 h3.3)
- atb2 (tubulin alpha 2)
- ubc4 (ubiquitin-conjugating enzyme Ubc4)
- cnp1 (centromere-specific histone H3 CENP-A)
- cbf11 (DNA-binding transcription factor, CBF1/Su(H)/LAG-1 family Cbf11)
- cul4 (CLRC complex subunit, cullin 4)
- stc1 (CLRC complex-Argonaute linker protein Stc1)
- gua1 (IMP dehydrogenase Gua1)
- dma1 (mitotic spindle checkpoint ubiquitin ligase Dma1)
- csi1 (protein Csi1)
- taz1 (telomere length regulator)
- cut7 (kinesin-5 family plus-end directed microtubule motor, bimC subfamily Cut7)
- bqt4 (integral nuclear inner membrane protein Bqt4)
- mlo1 (RNA-binding protein mlo1)
- fib1 (fibrillarin)
- pfs2 (mRNA cleavage and polyadenylation specificity factor complex, WD repeat protein Pfs2)
- alp14 (microtubule polymerase alp14)
